sodium-dependent phosphate transport
Sus scrofa, Gene Ontology annotations

The directed movement of phosphate into, out of or within a cell, or between cells, by means of some agent such as a transporter or pore, by a mechanism dependent upon sodium ions.

Identifier: GO:0044341
Parent terms: is a phosphate ion transport
Aspect: biological process
Evidence codes: IBA biological aspect of ancestor; IEA electronic annotation

Genes annotated directly (4):
- SLC17A4 (solute carrier family 17 member 4): involved in, IBA; IEA
- SLC34A1 (solute carrier family 34 member 1): involved in, IEA; IBA
- SLC34A2 (solute carrier family 34 member 2): involved in, IEA; IBA
- SLC34A3 (solute carrier family 34 member 3): involved in, IEA; IBA
